Cellular Blue Nevus
Homo sapiens, Harmonizome dataset DisGeNET Gene-Disease Associations

Link: https://www.disgenet.org/browser/0/1/0/C0334448
Set type: disease
Association: gene-disease associations curated from genetic association studies
Measurement: genetic association by data aggregation from genome-wide association and other genetic association studies

Genes (9):
PCNA BAP1 RREB1 GNAQ KIT CCND1 ALK CYSLTR2 KRAS
